Organism: Rattus norvegicus
Source: TransmiR v3, ChIP-seq

Level 1: binding at a predicted promoter (20):
- rno-mir-106b
- rno-mir-146b
- rno-mir-149
- rno-mir-17-1
- rno-mir-18a
- rno-mir-19a
- rno-mir-19b-1
- rno-mir-20a
- rno-mir-21
- rno-mir-219a-1
- rno-mir-25
- rno-mir-3084a-1
- rno-mir-320
- rno-mir-3569
- rno-mir-3593
- rno-mir-6319-2
- rno-mir-632
- rno-mir-709
- rno-mir-92a-1
- rno-mir-93

Level 2: binding at a promoter supported by high-throughput data (16):
rno-mir-3068, rno-mir-15b, rno-mir-423, rno-mir-3084a, rno-mir-3064, rno-let-7i, rno-mir-628, rno-mir-148b, rno-let-7g, rno-mir-186, rno-mir-16, rno-mir-339, rno-mir-190a-1, rno-mir-702, rno-mir-5132, rno-mir-6332

Transcription factor: Zhx2 (zinc fingers and homeoboxes 2)
